Set: lipoproteins
Species: Homo sapiens
Database: Harmonizome dataset GAD Gene-Disease Associations
Description: Lipid-protein complexes involved in the transportation and metabolism of lipids in the body. They are spherical particles consisting of a hydrophobic core of TRIGLYCERIDES and CHOLESTEROL ESTERS surrounded by a layer of hydrophilic free CHOLESTEROL; PHOSPHOLIPIDS; and APOLIPOPROTEINS. Lipoproteins are classified by their varying buoyant density and sizes. (Experimental Factor Ontology, EFO_0003836)
Set type: disease
Association: gene-disease associations curated from genetic association studies
Measurement: genetic association by data aggregation from genome-wide association and other genetic association studies

Genes (88):
- AARS2 (alanyl-tRNA synthetase 2, mitochondrial)
- ADD2 (adducin 2)
- AGBL1 (AGBL carboxypeptidase 1)
- AGPAT4 (1-acylglycerol-3-phosphate O-acyltransferase 4)
- ALCAM (activated leukocyte cell adhesion molecule)
- ANKRD60 (ankyrin repeat domain 60)
- APOA1 (apolipoprotein A1)
- APOC3 (apolipoprotein C3)
- ARID1B (AT-rich interaction domain 1B)
- ASXL3 (ASXL transcriptional regulator 3)
- ATXN1 (ataxin 1)
- BOK (BCL2 family apoptosis regulator BOK)
- CACNA2D3 (calcium voltage-gated channel auxiliary subunit alpha2delta 3)
- CEP128 (centrosomal protein 128)
- CETP (cholesteryl ester transfer protein)
- CFAP299 (cilia and flagella associated protein 299)
- CNTN5 (contactin 5)
- CRIM1 (cysteine rich transmembrane BMP regulator 1)
- CSMD1 (CUB and Sushi multiple domains 1)
- CSMD2 (CUB and Sushi multiple domains 2)
- CTNND2 (catenin delta 2)
- CXXC5 (CXXC finger protein 5)
- CYP7A1 (cytochrome P450 family 7 subfamily A member 1)
- CYP7B1 (cytochrome P450 family 7 subfamily B member 1)
- DCHS2 (dachsous cadherin-related 2)
- ENDOD1 (endonuclease domain containing 1)
- EPHA8 (EPH receptor A8)
- FABP1 (fatty acid binding protein 1)
- FEZ2 (fasciculation and elongation protein zeta 2)
- FHIT (fragile histidine triad diadenosine triphosphatase)
- FLVCR2 (FLVCR choline and putative heme transporter 2)
- GATAD2B (GATA zinc finger domain containing 2B)
- GOLGA5 (golgin A5)
- GPM6A (glycoprotein M6A)
- GRHL1 (grainyhead like transcription factor 1)
- GRIK2 (glutamate ionotropic receptor kainate type subunit 2)
- IGF2R (insulin like growth factor 2 receptor)
- IL1RAP (interleukin 1 receptor accessory protein)
- IMMP2L (inner mitochondrial membrane peptidase subunit 2)
- ISM1 (isthmin 1)
- KCTD16 (potassium channel tetramerization domain containing 16)
- KDM4C (lysine demethylase 4C)
- LDLR (low density lipoprotein receptor)
- LIPC (lipase C, hepatic type)
- LPA (lipoprotein(a))
- LPAL2 (lipoprotein(a) like 2 (pseudogene))
- LPL (lipoprotein lipase)
- MACROD2 (mono-ADP ribosylhydrolase 2)
- MAP3K4 (mitogen-activated protein kinase kinase kinase 4)
- MCF2 (MCF.2 cell line derived transforming sequence)
- MTTP (microsomal triglyceride transfer protein)
- NAV2 (neuron navigator 2)
- NFIB (nuclear factor I B)
- NME8 (NME/NM23 family member 8)
- NOVA2 (NOVA alternative splicing regulator 2)
- NRXN1 (neurexin 1)
- NTM (neurotrimin)
- PID1 (phosphotyrosine interaction domain containing 1)
- PKIB (cAMP-dependent protein kinase inhibitor beta)
- PLA2G4A (phospholipase A2 group IVA)
- PLEK (pleckstrin)
- PLG (plasminogen)
- PNLIP (pancreatic lipase)
- PTK2B (protein tyrosine kinase 2 beta)
- PTPRD (protein tyrosine phosphatase receptor type D)
- PTPRN2 (protein tyrosine phosphatase receptor type N2)
- RNF43 (ring finger protein 43)
- SDC2 (syndecan 2)
- SEPTIN9 (septin 9)
- SERPINB7 (serpin family B member 7)
- SLC22A1 (solute carrier family 22 member 1)
- SLC22A2 (solute carrier family 22 member 2)
- SLC22A3 (solute carrier family 22 member 3)
- SLC24A2 (solute carrier family 24 member 2)
- SLC39A1 (solute carrier family 39 member 1)
- SLC44A3 (solute carrier family 44 member 3)
- SLC9A9 (solute carrier family 9 member A9)
- SNX29 (sorting nexin 29)
- SORCS1 (sortilin related VPS10 domain containing receptor 1)
- SYNE3 (spectrin repeat containing nuclear envelope family member 3)
- THSD4 (thrombospondin type 1 domain containing 4)
- TMEM92 (transmembrane protein 92)
- TRIM42 (tripartite motif containing 42)
- WDFY4 (WDFY family member 4)
- YIPF5 (Yip1 domain family member 5)
- ZFC3H1 (zinc finger C3H1-type containing)
- ZNF385D (zinc finger protein 385D)
- ZNF599 (zinc finger protein 599)
